Organism: Rattus norvegicus
Source: Rat Genome Database disease ontology annotations
Evidence codes: ISO sequence orthology

Genes annotated directly (1):
- Gab1 (GRB2-associated binding protein 1): ISO from CTD; ISO from OMIM

Disease: autosomal recessive nonsyndromic deafness 26
An autosomal recessive nonsyndromic deafness that has material basis in homozygous mutation in the GAB1 gene on chromosome 4q31.
Identifier: DOID:0110484
Synonyms: autosomal recessive deafness 26; AUTOSOMAL RECESSIVE NONSYNDROMIC HEARING LOSS 26; DFNB26
Parent terms: is a autosomal recessive nonsyndromic deafness
